Organism: Homo sapiens
Source: Harmonizome dataset GeneRIF Biological Term Annotations
Set type: biological term
Association: gene-biological term associations from literature-supported statements describing functions of genes
Measurement: association by literature curation

Genes (16):
IGFBP3, BRAF, SLC5A5, KIN, DIO2, NOS3, VEGFA, ADIPOQ, IGF1, RET, TSHR, HIF1A, CLDN5, TG, TPO, IYD

Set: iodine
